sodium channel regulator activity
Sus scrofa, Gene Ontology annotations

Binds to and modulates the activity of a sodium channel.

Identifier: GO:0017080
Parent terms: is a ion channel regulator activity
Child terms with annotated genes: sodium channel inhibitor activity (6)
Aspect: molecular function
Evidence codes: IBA biological aspect of ancestor; IEA electronic annotation

Genes annotated directly (3):
- CDK5RAP1 (CDK5 regulatory subunit associated protein 1): enables, IBA; IEA
- RANGRF (RAN guanine nucleotide release factor): enables, IBA; IEA
- SCN2B (sodium voltage-gated channel beta subunit 2): enables, IBA; IEA

Genes annotated directly: enables, IEA (9):
CAV3 FXYD5 NEDD4L PTPN3 SCN1B SCN3B TMEM168 TMPRSS3 YWHAH

Genes annotated directly: enables, IBA (8):
A0A5G2QQF7, FGF11, FGF12, FGF13, FGF14, FXYD1, FXYD3, SCN4B

Further genes annotated to more specific terms (3):
COMMD1, PCSK9, NEDD4
